Relations of Homo sapiens MBIP in curated interaction databases, through Pathway Commons

MBIP interacts with ACTB (BioGRID) [PMID 35271311]; ACTC1 (BioGRID) [PMID 30890647]; APEX1 (BioGRID) [PMID 28986522]; ASH2L (BioGRID) [PMID 24981860, 34079125]; ATN1 (BioGRID) [PMID 24981860]; BFSP2 (IntAct/BioGRID) [PMID 25416956, 25910212]; BRK1 (BioGRID) [PMID 33961781]; BRMS1 (IntAct/BioGRID) [PMID 28514442]; BTN2A1 (HPRD) [PMID 16189514]; CALM1 (BioGRID) [PMID 15840729]; CALM2 (BioGRID) [PMID 15840729]; CALM3 (BioGRID) [PMID 15840729]; CAPZB (BioGRID) [PMID 35271311]; CARD8 (IntAct/BioGRID) [PMID 26186194, 28514442, 33961781]; CBY2 (IntAct/BioGRID) [PMID 28514442, 33961781]; CCDC85B (IntAct/BioGRID/HPRD) [PMID 16189514]; CCDC85C (IntAct/BioGRID) [PMID 26186194, 28514442, 33961781]; CCNC (IntAct/BioGRID) [PMID 25416956]; CCT8L2 (BioGRID) [PMID 33961781]; CD2AP (IntAct) [PMID 31413325]; CDH19 (BioGRID) [PMID 28514442, 33961781]; CDH23 (BioGRID) [PMID 33961781]; CDK8 (IntAct/BioGRID) [PMID 29568061]; CEP63 (IntAct/BioGRID/HPRD) [PMID 16189514]; CIBAR1 (IntAct/BioGRID) [PMID 28514442, 33961781].
MBIP interacts with COPS4 (IntAct/BioGRID/HPRD) [PMID 16189514]; CRTAP (IntAct/BioGRID) [PMID 26186194, 28514442, 33961781]; CRYBG2 (BioGRID) [PMID 33961781]; CTR9 (IntAct/BioGRID) [PMID 26186194, 28514442, 33961781]; CXXC1 (BioGRID) [PMID 24981860]; DGCR6 (BioGRID) [PMID 24722188]; DGCR6L (IntAct/BioGRID/HPRD) [PMID 16189514]; DIP2A (IntAct/BioGRID) [PMID 25416956]; DR1 (IntAct/BioGRID) [PMID 18838386, 26186194, 28514442, 33961781]; DRC7 (IntAct/BioGRID) [PMID 25416956]; E2F1 (IntAct/BioGRID) [PMID 35140242]; EDC4 (BioGRID) [PMID 24981860]; EGFR (IntAct/BioGRID) [PMID 27956147]; EPB41L3 (BioGRID/HPRD) [PMID 16189514, 19060904]; ETS1 (IntAct/BioGRID) [PMID 35140242]; EWSR1 (BioGRID) [PMID 24999758]; EXOC8 (IntAct/BioGRID) [PMID 19060904, 25416956]; FAM199X (IntAct/BioGRID) [PMID 26186194, 28514442, 33961781]; FANCG (IntAct) [PMID 31515488]; FGFR3 (IntAct) [PMID 32814053]; FHL2 (BioGRID) [PMID 33961781]; FXR1 (IntAct/BioGRID) [PMID 21653829]; FXR2 (IntAct/BioGRID/HPRD) [PMID 16189514, 19060904]; GATA1 (IntAct/BioGRID) [PMID 35140242]; GMCL1 (IntAct/BioGRID) [PMID 26186194, 28514442, 33961781].
MBIP interacts with H2BC21 (BioGRID) [PMID 35271311]; H4C1 (BioGRID) [PMID 30804502]; H4C11 (BioGRID) [PMID 30804502]; H4C12 (BioGRID) [PMID 30804502]; H4C13 (BioGRID) [PMID 30804502]; H4C14 (BioGRID) [PMID 30804502]; H4C15 (BioGRID) [PMID 30804502]; H4C16 (BioGRID) [PMID 30804502]; H4C2 (BioGRID) [PMID 30804502]; H4C3 (BioGRID) [PMID 30804502]; H4C4 (BioGRID) [PMID 30804502]; H4C5 (BioGRID) [PMID 30804502]; H4C6 (BioGRID) [PMID 30804502]; H4C8 (BioGRID) [PMID 30804502]; H4C9 (BioGRID) [PMID 30804502]; HCFC1 (BioGRID) [PMID 24981860]; HCFC2 (BioGRID) [PMID 24981860]; HDAC1 (BioGRID) [PMID 34709266]; HECW2 (BioGRID) [PMID 24163370]; HEXIM1 (HPRD) [PMID 16189514]; HMGN5 (BioGRID) [PMID 35271311]; HNF4A (IntAct/BioGRID) [PMID 35140242]; HSPA2 (BioGRID) [PMID 33961781]; HSPB2 (BioGRID) [PMID 33961781]; IKZF5 (IntAct/BioGRID) [PMID 28514442, 33961781].
MBIP interacts with ING5 (IntAct/BioGRID) [PMID 25416956]; IQGAP3 (BioGRID) [PMID 26186194]; KANSL1 (BioGRID) [PMID 24981860]; KANSL2 (BioGRID) [PMID 24981860]; KANSL3 (BioGRID) [PMID 24981860]; KAT14 (IntAct/BioGRID/HPRD) [PMID 16189514, 19060904, 24981860, 25416956, 26186194, 28514442 and 2 more]; KAT2A (IntAct/BioGRID) [PMID 18838386, 24981860, 26186194, 28514442, 33961781]; KAT2B (IntAct/BioGRID) [PMID 18838386, 24981860, 26186194, 28514442, 33961781]; KAT8 (BioGRID) [PMID 24981860]; KDM6A (BioGRID) [PMID 24981860]; KIF1B (IntAct) [PMID 32814053]; KLC3 (IntAct/BioGRID) [PMID 25416956]; KLF12 (IntAct/BioGRID) [PMID 35140242]; KLF3 (IntAct/BioGRID) [PMID 35140242]; KLHL26 (IntAct/BioGRID) [PMID 26186194, 28514442, 33961781]; KMT2A (BioGRID) [PMID 24981860]; KMT2B (BioGRID) [PMID 24981860]; KYAT1 (IntAct/BioGRID) [PMID 28514442, 33961781]; LHX4 (IntAct/BioGRID) [PMID 35140242]; LIMS1 (IntAct/BioGRID) [PMID 19060904]; LMNB1 (IntAct/BioGRID) [PMID 21988832]; LMO2 (IntAct/BioGRID) [PMID 25416956, 28514442, 33961781]; LMO3 (IntAct/BioGRID/HPRD) [PMID 16189514]; MAD2L1 (BioGRID) [PMID 33961781]; MAP3K12 (BioGRID/HPRD) [PMID 10801814].
MBIP interacts with MAPK6 (IntAct/BioGRID) [PMID 21988832]; MCM7 (IntAct/BioGRID/HPRD) [PMID 16189514, 25416956]; MCRS1 (BioGRID) [PMID 24981860]; MED23 (IntAct/BioGRID) [PMID 25281560]; MIF (BioGRID) [PMID 35271311]; MIS18A (IntAct/BioGRID) [PMID 25416956]; MOAP1 (IntAct/BioGRID) [PMID 25416956]; MYC (IntAct/BioGRID) [PMID 27107014, 30415952, 35140242]; MYD88 (IntAct/BioGRID) [PMID 21988832]; MYF6 (IntAct/BioGRID) [PMID 28514442, 33961781]; MYOD1 (IntAct/BioGRID) [PMID 35140242]; NCAPH2 (IntAct/BioGRID) [PMID 28514442, 33961781]; NDEL1 (IntAct/BioGRID/HPRD) [PMID 16189514, 25416956]; NEFL (IntAct) [PMID 32814053]; NFIX (IntAct/BioGRID) [PMID 35140242]; NINL (IntAct/BioGRID) [PMID 16189514]; NTAQ1 (IntAct) [PMID 31515488]; NUP43 (BioGRID) [PMID 37689310]; OSGEP (IntAct/BioGRID) [PMID 28514442, 33961781]; P3H1 (BioGRID) [PMID 26186194, 33961781]; PCBD1 (BioGRID) [PMID 33961781]; PECAM1 (IntAct) [PMID 32814053]; PEX1 (IntAct) [PMID 32814053]; PHF20 (BioGRID) [PMID 24981860]; PHF20L1 (BioGRID) [PMID 24981860].
MBIP interacts with PHF21A (BioGRID) [PMID 34709266]; PHLDB3 (IntAct/BioGRID) [PMID 26186194, 28514442, 33961781]; PIAS4 (BioGRID) [PMID 33961781]; PIK3R3 (IntAct/BioGRID) [PMID 19060904, 31515488]; PLEKHF2 (IntAct/BioGRID/HPRD) [PMID 16189514, 19060904, 25416956]; POLE4 (BioGRID) [PMID 33961781]; POLR1C (IntAct/BioGRID) [PMID 25416956]; POLR3H (BioGRID) [PMID 33961781]; PPARG (IntAct/BioGRID) [PMID 35140242]; PPFIA1 (IntAct/BioGRID/HPRD) [PMID 16189514, 19060904]; PPP2R1A (BioGRID) [PMID 33961781]; PSMC3 (IntAct/BioGRID) [PMID 26186194, 28514442, 33961781]; PSME1 (BioGRID) [PMID 33961781]; PSME3 (IntAct/BioGRID) [PMID 26186194, 28514442, 33961781]; RAB5A (IntAct) [PMID 32814053]; RAP1GDS1 (IntAct/BioGRID/HPRD) [PMID 16189514, 25416956]; RAPGEF1 (IntAct/BioGRID) [PMID 21988832]; RBBP5 (BioGRID) [PMID 24981860, 33961781, 37689310]; RCOR1 (BioGRID) [PMID 34709266]; RERE (BioGRID) [PMID 24981860]; RFWD3 (IntAct/BioGRID) [PMID 26186194, 28514442, 33961781]; RNF40 (BioGRID) [PMID 26186194]; RPL37A (BioGRID) [PMID 24981860]; RUVBL2 (BioGRID) [PMID 35271311]; S100A2 (BioGRID) [PMID 33961781].
MBIP interacts with S100P (BioGRID) [PMID 33961781]; SETD1A (BioGRID) [PMID 24981860]; SETD1B (BioGRID) [PMID 24981860]; SGF29 (IntAct/BioGRID) [PMID 18838386, 20850016, 24981860, 26186194, 26496610, 28514442 and 1 more]; SHANK3 (IntAct/BioGRID) [PMID 21653829]; SMARCB1 (IntAct/BioGRID) [PMID 27229929]; STX11 (IntAct/BioGRID) [PMID 25416956]; STXBP4 (IntAct/BioGRID) [PMID 26186194, 28514442, 33961781]; SUPT20H (BioGRID) [PMID 24981860]; SUPT3H (BioGRID) [PMID 24981860]; SUPT7L (BioGRID) [PMID 24981860]; TADA1 (BioGRID) [PMID 24981860]; TADA2A (IntAct/BioGRID) [PMID 18838386, 24981860, 26186194, 28514442, 33961781]; TADA2B (BioGRID) [PMID 24981860]; TADA3 (IntAct/BioGRID) [PMID 18838386, 24981860, 26186194, 28514442, 33961781]; TAF5L (BioGRID) [PMID 24981860]; TAF6L (BioGRID) [PMID 24981860]; TAF9 (BioGRID) [PMID 24981860]; TAF9B (BioGRID) [PMID 24981860]; TGIF2LY (IntAct/BioGRID) [PMID 25416956]; THRSP (BioGRID) [PMID 33961781]; TLK2 (IntAct) [PMID 33323470]; TP53RK (IntAct/BioGRID) [PMID 26186194, 28514442, 33961781]; TPRKB (IntAct/BioGRID) [PMID 26186194, 28514442, 33961781]; TRIM55 (IntAct/BioGRID) [PMID 31391242].
MBIP interacts with TRIM63 (BioGRID) [PMID 31391242]; TRRAP (BioGRID) [PMID 24981860]; TSC1 (IntAct/BioGRID) [PMID 21653829]; TUBA4A (IntAct/BioGRID) [PMID 28514442]; TXLNA (IntAct/BioGRID) [PMID 25416956]; TXLNB (IntAct/BioGRID) [PMID 25416956, 31515488, 32296183]; VIM (IntAct) [PMID 32814053]; VPS28 (IntAct/BioGRID) [PMID 25416956, 26871637]; VTA1 (IntAct/BioGRID/HPRD) [PMID 16189514]; WDR37 (BioGRID) [PMID 24981860]; WDR5 (IntAct/BioGRID) [PMID 16189514, 18838386, 24981860, 25416956, 26186194, 26496610 and 4 more]; WFS1 (IntAct) [PMID 32814053]; YEATS2 (IntAct/BioGRID) [PMID 18838386, 24981860, 26186194, 28514442, 33961781]; YY1 (IntAct/BioGRID) [PMID 35140242]; ZNF131 (IntAct/BioGRID) [PMID 26186194, 28514442, 33961781]; ZNF608 (BioGRID) [PMID 24981860]; ZZZ3 (IntAct/BioGRID) [PMID 24981860, 26186194, 28514442, 33961781].
MBIP is in a complex with DR1 (IntAct/CORUM) [PMID 14681455, 18838386, 19103755, 19936620, 20562830, 22055187 and 1 more]; KAT14 (IntAct/CORUM) [PMID 14681455, 18838386, 19103755, 19936620, 20562830, 22055187 and 1 more]; KAT2A (IntAct/CORUM) [PMID 14681455, 18838386, 19103755, 19936620, 20562830, 22055187 and 1 more]; KAT2B (IntAct) [PMID 14681455, 18838386, 19103755, 19936620, 20562830, 22055187 and 1 more]; MAP3K7 (CORUM) [PMID 18838386]; POLE3 (CORUM) [PMID 18838386]; POLE4 (CORUM) [PMID 18838386]; SGF29 (IntAct/CORUM) [PMID 14681455, 18838386, 19103755, 19936620, 20562830, 22055187 and 1 more]; TADA2A (IntAct/CORUM) [PMID 14681455, 18838386, 19103755, 19936620, 20562830, 22055187 and 1 more]; TADA3 (IntAct/CORUM) [PMID 14681455, 18838386, 19103755, 19936620, 20562830, 22055187 and 1 more]; UBAP2L (CORUM) [PMID 18838386]; WDR5 (IntAct/CORUM) [PMID 14681455, 18838386, 19103755, 19936620, 20562830, 22055187 and 1 more]; YEATS2 (IntAct/CORUM) [PMID 14681455, 18838386, 19103755, 19936620, 20562830, 22055187 and 1 more]; ZZZ3 (IntAct/CORUM) [PMID 14681455, 18838386, 19103755, 19936620, 20562830, 22055187 and 1 more].